Set: interleukin-12-mediated signaling pathway
Species: Homo sapiens
Database: Harmonizome dataset GO Biological Process Annotations 2025
Description: A series of molecular signals initiated by the binding of interleukin-12 to a receptor on the surface of a cell, and ending with regulation of a downstream cellular process, e.g. transcription. (Gene Ontology, GO_0035722)
Link: http://amigo.geneontology.org/amigo/term/GO:0035722
Set type: biological process
Association: gene-biological process associations from curated gene annotations
Measurement: association by literature curation

Genes (9):
- STAT4 (signal transducer and activator of transcription 4)
- IL12A (interleukin 12A)
- TYK2 (tyrosine kinase 2)
- IL12RB1 (interleukin 12 receptor subunit beta 1)
- PLCB1 (phospholipase C beta 1)
- IL12B (interleukin 12B)
- P4HB (prolyl 4-hydroxylase subunit beta)
- JAK2 (Janus kinase 2)
- IL12RB2 (interleukin 12 receptor subunit beta 2)
